trachea formation (GO:0060440)
Rattus norvegicus, miEAA, GO Annotations indirect mature

microRNAs (2):
- rno-miR-200a-3p
- rno-miR-290
